Organism: Drosophila melanogaster
Source: Gene Ontology annotations
Aspect: molecular function
Evidence codes: IEA electronic annotation; ISS sequence or structural similarity

Genes annotated directly (2):
- CG6005 (uncharacterized protein): enables, IEA
- Wdr81 (WD repeat domain 81): enables, ISS

GO term: phosphatidylinositol 3-kinase inhibitor activity
Binds to and decreases the activity of a phosphatidylinositol 3-kinase (PI3K).
Identifier: GO:0141039
Parent terms: is a phosphatidylinositol 3-kinase regulator activity
